Gene set: single organism reproductive process
Species: Homo sapiens
Database: Harmonizome dataset GO Biological Process Annotations
Description: A biological process that directly contributes to the process of producing new individuals, involving a single organism. (Gene Ontology, GO_0044702)
Link: http://amigo.geneontology.org/amigo/term/GO:0044702
Set type: biological process
Association: gene-biological process associations from curated gene annotations
Measurement: association by literature curation

Genes (898):
AAAS, ACE, ACE2, ACOD1, ACOX1, ACR, ACSBG2, ACSL4, ACVR1, ACVR2A, ADA, ADAD1, ADAM18, ADAM2, ADAM20, ADAM21, ADAM28, ADAM29, ADAM30, ADAMTS1, ADAMTS2, ADCY10, ADCY7, ADCYAP1, ADCYAP1R1,
ADGRG2, ADIG, ADM, AFF4, AFG2A, AFP, AGFG1, AGRP, AHR, AK7, AKAP14, AKAP3, AKAP4, AKAP9, AKR1C3, AKT1, ALKBH1, ALKBH5, ALOX15B, AMH, AMHR2, ANG, ANGPT2, ANKRD7, ANXA1,
APOB, APOL2, AR, AREG, ARG1, ARID1A, ARID4A, ARID4B, ARID5B, ARNT, ASB1, ASCL2, ASF1B, ASPM, ASTL, ASZ1, ATAT1, ATM, ATP1A4, ATRX, AVP, AVPR1A, AXL, AZIN2, B4GALNT1,
B4GALT1, BAG6, BAK1, BASP1, BAX, BBS2, BBS4, BCAP31, BCL2, BCL2L1, BCL2L10, BCL2L11, BCL2L2, BCL6, BIK, BIRC2, BIRC3, BIRC6, BMAL1, BMP15, BMP4, BMP5, BMP6, BMPR1A, BMPR1B,
BOK, BOLL, BPTF, BRCA2, BRD2, BRDT, BSG, BSPH1, CABS1, CABYR, CADM1, CALCA, CALR, CALR3, CAPZA3, CASP2, CASP5, CASP8, CATSPER1, CATSPER2, CATSPER3, CATSPER4, CATSPERB, CATSPERD, CATSPERG,
CATSPERZ, CCDC182, CCIN, CCL2, CCN1, CCNA1, CCNB1, CCNB1IP1, CCND1, CCNF, CCNI, CCT6B, CD44, CD46, CD9, CDC25B, CDC25C, CDK16, CDKN1C, CDX2, CDX4, CDYL, CEBPA, CEBPB, CECR2,
CELF1, CELF3, CELF4, CEP131, CEP57, CETN2, CFTR, CHD7, CHTF18, CIB1, CIMAP1A, CIP2A, CIT, CITED1, CLDN11, CLGN, CLIC4, CLOCK, CNBD2, CNR1, COL9A3, CREB3L4, CREM, CRIP1, CRTAP,
CSDE1, CSF2, CTDNEP1, CTNNA1, CTNNB1, CTSH, CTSV, CUL7, CXCL12, CXCR4, CYLC1, CYLC2, CYP11A1, CYP17A1, CYP19A1, CYP1A1, CYP26B1, CYP7B1, DAZ1, DAZ2, DAZ3, DAZ4, DAZAP1, DAZL, DCN,
DDIAS, DDR1, DDX20, DDX25, DDX4, DEAF1, DEDD, DEFB118, DHCR24, DHH, DIAPH2, DIAPH3, DLD, DLX3, DMC1, DMRT1, DMRTA1, DNAAF11, DNAH9, DNAJA1, DNAJC19, DNALI1, DND1, DNMT3A, DNMT3L,
DPCD, DPY19L2, DRC7, DSG1, DSG2, DUOX2, DUSP13B, DYNLL1, DZIP1, E2F1, E2F7, E2F8, EDN1, EDNRA, EGFR, EGLN1, EIF2B2, EIF2B4, EIF2B5, EIF2S2, EIF5A2, ELL3, ELSPBP1, EMP2, EOMES,
EPAS1, EPO, ERCC1, EREG, ERF, ESR1, ESR2, ESRRB, ESX1, ETNK2, ETV2, FABP9, FAM50A, FANCA, FANCC, FANCD2, FANCF, FANCG, FANCL, FBLN1, FBXO5, FBXW8, FEM1B, FETUB, FGF10,
FGF8, FGF9, FGFR2, FIGLA, FKBP4, FKBP6, FMN2, FNDC3A, FOSL1, FOXA1, FOXA3, FOXC1, FOXD3, FOXF2, FOXJ1, FOXL2, FOXO3, FRS2, FSCN3, FSHB, FSHR, FST, FSTL3, FZD5, GAB1,
GAL3ST1, GALNTL5, GAMT, GATA1, GATA2, GATA3, GATA4, GATA6, GCM1, GDF9, GGN, GGNBP2, GGT1, GJA10, GJB2, GJB3, GJB5, GLI1, GLI2, GMCL1, GNPDA1, GNRH1, GPR149, GRB2, GRN,
H1-1, H1-6, H2AX, HAND1, HERC2, HERC4, HERPUD2, HES1, HEXB, HEY1, HEY2, HIF1A, HMGB2, HMGCS1, HMX3, HOOK1, HORMAD1, HOXA10, HOXA11, HOXA13, HOXA9, HOXB13, HOXD10, HOXD11, HOXD13,
HOXD9, HPGD, HS6ST1, HSD17B2, HSD17B3, HSD17B4, HSF1, HSF2, HSF2BP, HSP90AB1, HSPA2, HTT, HVCN1, ICAM1, IDH1, IFT81, IFT88, IGF1, IGF1R, IGF2R, IGFBP7, IGSF8, IHH, IL10, IL11RA,
IL1A, IL1B, IL4R, IMMP2L, ING2, INHA, INHBA, INHBB, INPP5B, INSL3, INSL6, IRAG2, IRX5, ITGA3, ITGB1, ITGB8, IZUMO1, IZUMO1R, JAG2, JAM3, JUNB, KASH5, KATNAL1, KCNU1, KDM2B,
KDR, KHDRBS3, KIT, KITLG, KLF17, KLF9, KLHL10, KLK14, KMT2B, KMT2D, KNL1, KPNA6, KRT19, KRT8, KRT9, LAMB1, LCN6, LEP, LFNG, LGR4, LHB, LHCGR, LHX1, LHX3, LHX4,
LHX8, LHX9, LIF, LIMK2, LIN28A, LRP6, M1AP, MAEL, MAK, MAMLD1, MAP2K1, MAP3K4, MAPK1, MARF1, MAS1, MAST2, MC2R, MCM8, MCM9, MDFI, MEA1, MED1, MEI1, MEI4, MEIG1,
MEIOB, MEN1, MERTK, MET, MFGE8, MGST1, MICAL2, MKKS, MLH1, MMP14, MMP19, MMP2, MMP9, MORC1, MOV10L1, MSH2, MSH4, MST1, MST1R, MTOR, MYCBP, MYCBPAP, MYOCD, NANOG, NANOS2,
NANOS3, NCOA1, NCOA3, NCOA4, NCOA6, NDC1, NDP, NDRG3, NECTIN2, NECTIN3, NEURL1, NFE2, NHLH2, NIPBL, NKX2-1, NKX3-1, NLRP14, NLRP5, NME5, NME8, NOBOX, NODAL, NOG, NOS3, NOTCH1,
NOTCH2, NPAP1, NPFF, NPHP1, NPM2, NPPC, NPR2, NR0B1, NR2C2, NR2F2, NR5A1, NR6A1, NSDHL, NTRK1, NUP210L, NUPR1, OAZ3, OCA2, ODF1, ODF2, ODF4, OOEP, OR10J1, OR1D2, OR7C1,
OSR1, OVGP1, OVOL1, OVOL2, OXT, OXTR, PABPC1L, PACRG, PAFAH1B1, PAFAH1B2, PAFAH1B3, PAIP2, PANK2, PAQR5, PAQR7, PAQR8, PARK7, PARN, PATZ1, PAX5, PBRM1, PCDH12, PCDHGA4, PCDHGA9, PCSK4,
PCSK5, PCYT1B, PDE3A, PDGFB, PDGFRA, PDILT, PGAM2, PGM3, PGR, PHB2, PHC2, PHLDA2, PIAS1, PITX2, PIWIL1, PIWIL2, PIWIL3, PIWIL4, PKD1, PKD2, PLA2G3, PLA2G6, PLAC1, PLAG1, PLCD1,
PLCD3, PLD6, PLEKHA1, PLG, PLK4, PMCH, POFUT3, POLR1B, PPARD, PPARG, PPAT, PRDM1, PRDM14, PRDM9, PRDX3, PRDX4, PRKACA, PRKACG, PRKAG1, PRKDC, PRLR, PRM1, PRM2, PROK2, PRSS21,
PRSS42P, PSAP, PTCHD3, PTEN, PTGS2, PTK2, PTK2B, PTPN11, PTTG1, PXT1, QKI, RAB13, RACGAP1, RAD18, RAD21L1, RAD23B, RAD51C, RAN, RARA, RARG, RBM15, RBMY1B, RBP4, RBPJ, RDH10,
REC8, RECK, REN, RGS2, RHBDD1, RHOXF1, RNASE10, RNF114, RNF151, RNF17, RNF38, RNF8, ROPN1B, ROPN1L, ROR2, ROS1, RPL10L, RPL29, RPL39L, RPS6, RPS6KA2, RPS6KB1, RRM1, RSPO3, RTCB,
RUVBL1, RXFP2, RXRA, RXRB, SALL1, SBF1, SCGB1A1, SCMH1, SCX, SDC1, SEC23IP, SENP2, SEPTIN4, SERPINA5, SERPINB5, SERPINE2, SERPINF1, SETD2, SETX, SF1, SFMBT1, SFRP1, SFRP2, SGPL1, SHBG,
SHH, SIAH1, SIRT1, SIX4, SIX5, SKIL, SLC22A16, SLC26A3, SLC26A6, SLC26A8, SLC2A14, SLC6A4, SLC8A1, SLC9C1, SLCO4C1, SLIRP, SMAD1, SMAD5, SMAD9, SNAI1, SOCS3, SOD1, SOHLH1, SOX15, SOX17,
SOX2, SOX3, SOX30, SOX8, SOX9, SP1, SP3, SPA17, SPACA1, SPAG1, SPAG11B, SPAG16, SPAG4, SPAG6, SPAG9, SPAM1, SPANXB1, SPATA16, SPATA19, SPATA2, SPATA20, SPATA22, SPATA24, SPATA25, SPATA31A3,
SPATA31A5, SPATA31A6, SPATA31A7, SPATA31C1, SPATA31C2, SPATA31D1, SPATA31D3, SPATA31D4, SPATA31E1, SPATA32, SPATA6, SPATA9, SPEF2, SPEM1, SPIN1, SPIN2A, SPIN2B, SPIN3, SPIN4, SPINT1, SPMAP2, SPMIP6, SPO11, SPP1, SPTBN4,
SRC, SRD5A2, SSTR1, SSTR2, SSTR3, STAR, STAT5A, STC1, STC2, STK11, STK3, STK4, STOX2, STRA6, STRA8, STRBP, STYX, SUN5, SYCE3, SYCP1, SYCP2, TACR1, TAF4, TAF4B, TAF7L,
TBATA, TBC1D20, TBP, TBPL1, TBX3, TCF21, TCF7, TCF7L2, TCFL5, TCP11, TDRD1, TDRD12, TDRD5, TDRD6, TDRD7, TDRD9, TDRKH, TDRP, TESC, TESK1, TESK2, TESMIN, TEX11, TEX15, TEX19,
TFAP2C, TFEB, TGFB1, TGFBR1, TGFBR2, TGM4, TIAL1, TIMP4, TIPARP, TK1, TLR3, TLR5, TMED2, TMF1, TNC, TNFAIP6, TNFSF10, TNP1, TNP2, TOB2, TP63, TPGS1, TRIM27, TRIM28, TRIP13,
TRO, TSGA10, TSNAX, TSNAXIP1, TSPY2, TSPY4, TSPY8, TSSK1B, TSSK2, TSSK3, TSSK4, TTLL5, TTPA, TUBD1, TUBGCP3, TXNDC2, TXNDC8, TXNRD3, TYRO3, UBE2A, UBE2B, UBE2Q1, UBE3A, UBR2, UBTFL1,
UBXN8, UMODL1, USP42, USP9X, USP9Y, UTF1, UTP14C, VCX, VDR, VEGFA, VGF, VIPAS39, VMP1, VWF, WDR33, WDR48, WDR77, WFDC2, WIPF3, WNT2, WNT2B, WNT3, WNT4, WNT5A, WNT7A,
WNT7B, WNT9B, WT1, XKRY, XRN2, YBX2, YBX3, YY1, ZFP41, ZFP42, ZGLP1, ZMYND15, ZNF148, ZNF296, ZNF35, ZNF541, ZP1, ZP2, ZP3, ZP4, ZPBP, ZPBP2, ZSCAN2
